Set: MP:0004183 abnormal sympathetic nervous system physiology
Species: Mus musculus
Database: Enrichr library MGI Mammalian Phenotype 2017
Set type: genes associated with a phenotype

Genes (10):
Ache, Acvrl1, Arl6, Cacna1b, Calca, Drd5, Edn1, Lep, Prkaa2, Vav3
